Organism: Danio rerio
Source: FishEnrichr library GO Biological Process 2018
Set type: genes annotated to a Gene Ontology biological process

Genes (26):
cwc15 ncbp2 prpf39 rbm19 rbm22 rbm4.1 sart1 sfswap si:ch211-114c17 snrpc srsf10a srsf10b srsf1a srsf1b srsf2a srsf2b srsf3a srsf3b srsf4 srsf5b srsf6b srsf7a srsf7b srsf9 wbp11
zgc:77262

Gene list: mRNA cis splicing, via spliceosome (GO:0045292)
